Organism: Mus musculus
Source: Alliance of Genome Resources curated wild-type expression
Aspect: anatomical structure

Genes expressed here (1):
- Fgf10 (fibroblast growth factor 10): (TS25, RNA in situ) PMID:21905163

Structure: dorsal mesenchymal pad of male
The dorsal mesenchymal pad of male (TS:24-TS:27). Three distinct clusters of condensed mesenchyme, centred on the midline of the pelvic urethra develop in the mesenchymal layer of the pelvic urethra of male and can be seen from TS:24 to birth (TS:27). Subdivided into anterior mesenchymal pad of pelvic urethra, dorsal mesenchymal pad of pelvic urethra and ventral mesenchymal pad of pelvic urethra of male. The mesenchymal pads are located where the prostate buds develop in males and are thought to play a role in prostate differentiation. Female mesenchymal pads are smaller and more elongated than those in the male. The pads are visible in haematoxylin and eosin stained tissue and are marked by certain genes; all 3 pads are marked at E17 by Fgf10 mRNA (also present in non-mesenchymal pad mesenchyme) and Scmh1 mRNA specifically marks the ventral mesenchymal pad of pelvic urethra of male/female.
Identifier: EMAPA:36129
Parent terms: part of mesenchymal pad of pelvic urethra of male
